Organism: Homo sapiens
Source: Harmonizome dataset GO Biological Process Annotations 2023
Set type: biological process
Association: gene-biological process associations from curated gene annotations
Measurement: association by literature curation

Genes (8):
- CALM1 (calmodulin 1)
- CALM2 (calmodulin 2)
- CALM3 (calmodulin 3)
- EGLN1 (egl-9 family hypoxia inducible factor 1)
- GNAT1 (G protein subunit alpha transducin 1)
- MAPK7 (mitogen-activated protein kinase 7)
- RACK1 (receptor for activated C kinase 1)
- SLC39A14 (solute carrier family 39 member 14)

Gene list: regulation of cyclic-nucleotide phosphodiesterase activity
Any process that modulates the frequency, rate or extent of cyclic nucleotide phosphodiesterase activity, the catalysis of the reaction: nucleotide 3',5'-cyclic phosphate + H2O = nucleotide 5'-phosphate. (Gene Ontology, GO_0051342)
Link: http://amigo.geneontology.org/amigo/term/GO_0051342
